RNA polymerase complex
Drosophila melanogaster, Gene Ontology annotations

Any complex that possesses RNA polymerase activity; generally comprises a catalytic subunit and one or more additional subunits.

Identifier: GO:0030880
Synonyms: multisubunit RNA polymerase
Parent terms: is a transferase complex, transferring phosphorus-containing groups; is a intracellular protein-containing complex
Child terms with annotated genes: DNA-directed RNA polymerase complex (93); RNA-directed RNA polymerase complex (1)
Aspect: cellular component
Evidence codes: IEA electronic annotation

Genes annotated directly (2):
- Polr2D (RNA polymerase II subunit D): part of, IEA
- Polr3I (RNA polymerase III subunit I): part of, IEA

Further genes annotated to more specific terms (92):
- Tbp (TATA binding protein)
- moon (moonshiner)
- Polr3B (RNA polymerase III subunit B)
- PolA2 (DNA polymerase alpha subunit 2)
- Polr2J (RNA polymerase II subunit J)
- CG6204 (uncharacterized protein)
- mia (meiosis I arrest)
- Taf1 (TBP-associated factor 1)
- Polr2K (RNA polymerase II, I and III subunit K)
- Cdk7 (Cyclin-dependent kinase 7)
- TfIIA-L (Transcription factor IIA L)
- Taf9 (TBP-associated factor 9)
- Polr3E (RNA polymerase III subunit E)
- tplus3b (testis-specific Plus3 domain b)
- Tfb4 (Transcription factor B4)
- Ssl1 (Suppressor of stem-loop mutation)
- Taf11 (TBP-associated factor 11)
- CG11076 (uncharacterized protein)
- Polr3D (RNA polymerase III subunit D)
- Taf12 (TBP-associated factor 12)
- Taf3 (TBP-associated factor 3)
- Rtf1 (Rtf1)
- Polr3A (RNA polymerase III subunit A)
- TfIIFalpha (Transcription factor IIFalpha)
- Polr1F (RNA polymerase I subunit F)
- Taf5 (TBP-associated factor 5)
- Taf12L (TBP-associated factor 30kD subunit alpha-2)
- Taf13 (TBP-associated factor 13)
- Taf2 (TBP-associated factor 2)
- hyx (hyrax)
- Taf6 (TBP-associated factor 6)
- TfIIA-S (Transcription-factor-IIA-S)
- mrn (marionette)
- Polr1C (RNA polymerase I and III subunit C)
- Prim2 (DNA primase subunit 2)
- CG12674 (uncharacterized protein)
- Taf8 (TBP-associated factor 8)
- Polr2F (RNA polymerase II, I and III subunit F)
- Tfb1 (Transcription factor B1)
- Polr2A (RNA polymerase II subunit A)
- PolrMT (RNA polymerase mitochondrial)
- CycH (Cyclin H)
- TfIIFbeta (Transcription factor TFIIFbeta)
- Polr2G (RNA polymerase II subunit G)
- Taf7 (TBP-associated factor 7)
- Saf6 (SAGA factor-like TAF6)
- CG3909 (uncharacterized protein)
- Polr1E (RNA polymerase I subunit E)
- Polr2L (RNA polymerase II, I and III subunit L)
- can (cannonball)
- Polr2I (RNA polymerase II subunit I)
- Atu (Another transcription unit)
- Trf2 (TATA box binding protein-related factor 2)
- hay (haywire)
- Xpd (Xeroderma pigmentosum D)
- Polr1D (RNA polymerase I and III subunit D)
- Polr3H (RNA polymerase III subunit H)
- Taf4 (TBP-associated factor 4)
- Prim1 (DNA primase subunit 1)
- Taf10b (TBP-associated factor 10b)
- caz (cabeza)
- atms (antimeros)
- nht (no hitter)
- Trf (TBP-related factor)
- Polr1B (RNA polymerase I subunit B)
- Polr3G (RNA polymerase III subunit G)
- PolA1 (DNA polymerase alpha subunit 1)
- Ctr9 (Ctr9)
- TfIIEalpha (Transcription factor IIEalpha)
- TfIIEbeta (Transcription factor IIEbeta)
- CG14930 (uncharacterized protein)
- tplus3a (testis-specific Plus3 domain a)
- Polr2E (RNA polymerase II, I and III subunit E)
- sa (spermatocyte arrest)
- CG10887 (uncharacterized protein)
- Polr2M (RNA polymerase II subunit M)
- TfIIA-S-2 (TfIIA-S-2)
- CG9899 (uncharacterized protein)
- Tfb5 (Transcription factor B5)
- ear (ENL/AF9-related)
- Polr2H (RNA polymerase II, I and III subunit H)
- Polr3F (RNA polymerase III subunit F)
- Polr3C (RNA polymerase III subunit C)
- Polr3K (RNA polymerase III subunit K)
- Polr1A (RNA polymerase I subunit A)
- Taf10 (TBP-associated factor 10)
- Polr2C (RNA polymerase II subunit C)
- CG6220 (uncharacterized protein)
- Gas41 (Gas41)
- Polr2B (RNA polymerase II subunit B)
- Mat1 (Menage a trois 1)
- Polr1H (RNA polymerase I subunit H)
